Disease: Carcinoma in situ of stomach
Species: Homo sapiens
Database: DisGeNET, all sources
UMLS: C0154060
Class: Neoplastic Process

Score 0.3 or more (17):
MET, APC, ATM, ATR, BRAF, CASP10, CDH1, KLF6, ERBB2, ERBB3, FGFR2, IRF1, MUTYH, PIK3CA, POLE, AXIN2, UBR5

Score below 0.1, mostly text-mined (2):
- HTC2 (hypertrichosis 2 (generalized, congenital))
- PIP5KL1 (phosphatidylinositol-4-phosphate 5-kinase like 1)
